Gene set: Adipose-L2-hEndoA1
Species: Homo sapiens
Database: Enrichr library Azimuth 2023
Set type: marker genes of a cell type
Resource: https://azimuth.hubmapconsortium.org/

Genes (9):
- ARL15 (ARF like GTPase 15)
- LINC01695 (long independently transcribed non-coding RNA 1695)
- LINC01697 (long independently transcribed non-coding RNA 1697)
- MECOM (MDS1 and EVI1 complex locus)
- PCSK5 (proprotein convertase subtilisin/kexin type 5)
- PLCB4 (phospholipase C beta 4)
- PTPRB (protein tyrosine phosphatase receptor type B)
- SULF1 (sulfatase 1)
- VEGFC (vascular endothelial growth factor C)
